# enok (enoki mushroom)

Organism: Drosophila melanogaster
Source: ChIP-Atlas target genes
Method: ChIP-seq peaks within 1 kb of the transcription start site, averaged over public experiments; at most 1,000 genes are listed

Genes ranked by mean peak score (1000):
CG4267, Sema2a, nebu, ap, Ppcs, Vsx2, CG9896, tsh, CG42747, osp, vg, ci, wit, Cyp4e2, Indy, mtgo, Nrt, Dyrk2, yuri, for, CG17600, grn, CG14657, Snoo, sdt,
bbg, Dlg5, CG4970, CG31145, CG31793, opa, Pgant1, GATAd, KCNQ, caps, pyd, CG30377, Cyp6a19, cathD, bs, spz, Fas3, numb, RpS28-like, spri, CG12163, Fkbp14, CG46395, tun, LManII,
LManI, fog, aux, CG31516, CG3358, Svil, CG42663, Duox, Mnr, CG1354, Tpst, CG46311, red, csw, Eip63E, Atxn7, CG1142, CycT, RhoGEF3, kmr, bnl, prage, Idgf4, CG42340, CG3918,
CG33116, CG34347, dnc, Oatp74D, CG6333, CG7460, Galphao, CG12895, Septin4, CG4678, apt, CG11034, cher, CG17646, Fas1, Ccdc114, cnc, CG7149, Vsx1, QC, cact, shn, fy, emb, CG13300,
oc, Gdh, DAAM, CG7458, CG7381, CG7091, M7BP, fz, IP3K1, Idgf6, Lim1, CG18766, dmGlut, CG15365, Gbeta13F, AlkB, Exn, SPoCk, eIF3f1, CG3036, Glyp, CG4259, Trc8, Ptpmeg2, RhoBTB,
Ide, Usp32, Rab8, yps, miple2, CkIalpha, Lmpt, Nost, Itpr, hoe1, Cbl, sad, tim, mgl, CG31743, betaCOP, CG8155, Arf6, btd, Df31, CG6891, CCKLR-17D3, Timp, Wdr62, rdx,
Set2, Gdap2, CG1998, boi, unc-4, zld, mib1, E5, CG8306, car, Grip84, dlp, RecQ5, CG32137, px, CG11362, CG34376, CG34288, mip40, Tab2, wkd, Mob2, Arp2, E23, rho,
eIF4H1, CG34015, Pde11, Sema5c, Mp, hb, vig, SNF4Agamma, CG12581, Mctp, Jabba, drl, Syt14, CG9795, Acer, caup, CG2519, Mes2, alph, CG31041, nuf, mbt, CG42788, bsf, Ntf-2r,
tapas, CG31121, CG11069, Osbp, rt, Esyt2, Cftr, SLO2, glob1, dsx, disco-r, Itgbn, CG42238, homer, Liprin-alpha, ewg, CG3777, pdgy, RpS16, CG4294, Cpsf6, CG3061, ed, CG5455, CG7115,
Best2, CG5292, inv, frc, Coq4, CG32176, Sap47, smid, SMSr, RpL7, Ripalpha, Sirt2, CG4360, snk, CG11670, Scsalpha2, Dys, Myd88, c12.2, c12.1, CG9674, Alas, Ork1, ush, Best1,
smash, CG4496, SCAP, peb, Mhcl, CG18507, Akt, dlg1, Fas2, CG7394, stet, egl, Mccc1, CG13560, Acf, CG7518, CG44194, CG17327, Usp1, CG6791, CG31122, CG10864, CG8034, CG7556, CG7453,
pk, CG12828, CG3168, Src42A, trol, RhoGAP18B, L, CG10492, Nhe3, vib, fal, dbr, rost, Tsp74F, Trf2, Map205, Drak, pyr, bi, CG31522, sgg, EndoA, CG14292, stau, Spn55B,
Pgant9, jing, Ptp99A, Sdr, GstE12, FAM21, CG11180, dsd, Tusp, Rm62, CG4991, Ulp1, CG32982, svr, roq, EDTP, RapGAP1, CG6959, mtd, Mettl3, KrT95D, rgn, Ubr1, CG5966, Aps,
Hexo2, Ubc6, CG17598, Top2, CG10026, kibra, CAH2, superdeath, Alg13, CG11629, btsz, tey, CG31637, CAP, jar, wun, wun2, cerv, CG7872, Ilp6, CG11899, Rab2, Pka-R2, Mob4, Drep1,
CG12128, CG9932, LpR2, Dhit, Ythdc1, Usp7, CG12010, JYalpha, CG31523, CG31689, disco, CG31789, CG10413, CG8010, Pvf1, Orc1, NFAT, Mcad, Ank2, Swip-1, EMC5, 18w, mfr, Tsp66E, Cht2,
CG8001, CG30195, CG2852, lbe, zip, uzip, Ubc2, PolrMT, CG14339, Zn72D, Taf4, Mbs, Diap1, CG43759, Lkb1, CG9588, lqf, Vha44, Hmgs, drd, so, CG11788, CG10444, siz, CG10581,
CG4629, lmgB, lmgA, CG17834, CG13101, CG1637, mub, mRpS11, Ns1, Hibch, Atg4b, Cse1, wdn, Prp39, wake, Spn27A, CG34310, CG15822, Tmem131, ATPCL, caly, Lipt1, CG44242, CG42837, CycB3,
PNPase, Gprk2, OXA1L, Tet, pan, CG6154, Ald1, Picot, Adhr, Adh, Csp, CG11523, laza, MESR3, IFT46, shg, cpa, CLIP-190, Ip6k, Pp2B-14D, Tim9a, Rbp1-like, HmgD, PAN2, Drat,
Cyt-b5, Chc, AIMP1, CG42694, GrlHz, fwd, mol, SoYb, Ndf, Lrr47, Fatp1, Cad99C, CG31875, Rab35, Vha16-5, CG12299, polybromo, grnd, CG10283, ClC-a, rogdi, CanA-14F, CG13014, yl, kek5,
CG8180, botv, CG15117, CG9171, ck, CG33679, fbl, jumu, Six4, Debcl, Cerk, gb, CG5815, ogre, CG12391, nrv1, Su(z)2, Caf1-180, CkIIbeta, moody, sr, Pat1, trh, Rpn1, CG42327,
p38b, blot, EMC7, CG9008, CG8399, Ntan1, CG32026, pyx, Sod3, RpL36A, Megf8, CG33229, arr, sdk, MFS10, Gapdh1, PolZ1, CG32638, CG15717, Gr97a, CG5521, Gyg, CG44245, lbk, aralar1,
CG10731, Dis3, Rrp5, bves, Stt3A, CG32425, Fhos, pr, neb, mamo, cpo, Baldspot, Top1, xit, conv, Sps1, Nf-YC, CG42324, CG32267, CG14971, Gnpat, CG5112, puml, TTLL12, Lrch,
CG11811, Sec24CD, Hr3, CG46321, Orp8, CG31688, Ltn1, CG9300, CG42674, Prosap, DNAlig3, kermit, Lpin, Bcat, l(2)k09913, bin3, D19B, CG43293, Past1, rut, Rgl, Ogdh, CG11655, coro, Smox,
HisT, caz, CG32576, CG13907, RpS28a, Mgat2, Axn, Ran, Lint-1, CG32452, ArfGAP3, AP-1gamma, fz4, VhaPPA1-2, RpS5b, Hers, Rubicon, woc, eIF4G2, Shrm, CG33111, CG32547, dac, Galphaq, CG45086,
Naglu, G9a, CG3038, brm, Arl1, boca, Vps13, Rpe, Cdep, sgl, crc, Mondo, zf30C, a6, Chpf, CG4666, AGBE, CG1146, unk, CG9399, tty, fliI, GILT1, Doc1, ergic53,
CG3744, CG31381, CG11089, Uba2, Cds, yin, Zasp52, CG2930, CG33144, sick, Tango6, Nak, trbd, dmt, dop, Inx2, rols, kri, S6k, z, Rim2, psq, SCaMC, g, kek1,
ana2, MrgBP, Ggamma1, CG13751, tio, Tsp42Ea, Nsf2, CG30159, gce, Eip93F, Srrm1, GstD1, pzg, Nulp1, CG44774, CG12974, RanGAP, CG10237, Trpm, CG13917, Pep, SmD3, Oda, Ggt-1, Elovl7,
ERp44, CG3632, CG5510, Cdc42, mts, Rack1, su(sable), ara, CG1628, CG1907, CG15877, PMP34, hts, pigs, CG5541, tth, Tango2, Sym, Madm, Tao, RhoGAP71E, Cdc6, CG7656, cnn, cic,
Golgin97, wge, Bub1, Nin, CG12290, CG5853, Gs1, CG32639, CG10737, Osi19, Smg6, l(1)G0320, c11.1, RpS28b, Arc1, cry, Fpps, CG7745, Fatp3, CG13921, dao, ZnT35C, elB, eya, Rad60,
EloA, sima, mi, RabX1, ovo, Rbp6, Pld, Sarm, Tob, Btk, Xrcc2, Pgant7, Capr, mam, CG31869, CG2059, CG1677, Pop2, CG6928, pdm3, blow, CG5707, ct, CG5004, ORY,
isoQC, CG5969, CG32428, Eip74EF, Npc2a, Got2, Rsbp15, CG4860, CG33090, Atpalpha, CG7546, esc, Jupiter, CG14710, cana, Ptp10D, Eip75B, lin-52, CG15771, Sesn, CG46429, a, CG31038, be, ftz-f1,
fs(1)N, PIG-M, NC2alpha, CG42381, CG42380, CG42379, CG42240, step, Gbs-70E, chrb, Pits, qkr54B, Tes, Mpcp2, CG9304, CG43246, CG15098, CG15083, prod, Ipp, RhoGAPp190, hppy, hpo, CG15120, CG11050,
Ero1L, CG2321, CG2006, nudC, nahoda, TfIIA-S, Rcc1, Pli, Tollo, Ube4B, l(3)L1231, CG6424, CG46315, CG14411, CG14408, qm, l(3)05822, Srp19, Dlc90F, MFS16, CG14442, p23, Gmap, rdgB, shv,
crq, Cul1, CG12159, L2HGDH, CG10431, tzn, CG8230, CG3698, SpdS, Calr, ttk, jigr1, mud, CG1640, CG45263, mlt, gem, CG46319, Papss, brv3, Pi4KIIIalpha, Mekk1, Gclm, CG17625, CG33502,
CG32857, CG32500, oaf, Slh, melt, Gapdh2, CG11737, Elp6, loco, Dic1, CycA, Src64B, Rab40, HDAC1, CG42258, subdued, endos, Not1, CG6650, Nt5c, wap, Usp2, Gug, CG6983, Drgx,
sowah, Lnk, dikar, Phs, Chd64, wgn, l(3)psg2, CG8112, cmb, LysRS, Hecw, CASK, nonA, dsb, sax, Nop17l, dmpd, NSD, Echs1, BOD1, promL, spag, DnaJ-60, CG42568, RpL41,
NaCP60E, Coq7, CG12177, raptor, Setd3, CG4586, MESK4, CG31274, CG18622, CG13192, RpS26, Hph, lap, CG10055, Rbfox1, CG11686, Ace, SelG, CG1840, CG10353, Glos, CG2938, Ric, Asph, Drp1,
elav, pgc, CG34207, l(2)k01209, cnk, dally, Letm1, Ir60b, Dronc, CG6685, syd, Srp9, CG14478, CG30460, eIF2Bepsilon, Ocrl, Nedd4, AhcyL1, nmo, Pop4, CG7920, ssp3, Bx, Ttc7, ebd1,
Sugb, aus, milt, CG5921, mus312, mrva, CG42307, CG17124, kar, Taf2, CalpB, nocte, CG2889, Tl, wb, CG11109, CG10347, Arf1, ATP7, Tep4, Pfrx, MED19, CG7430, AdipoR, AMPdeam,
sra, sktl, insc, Bin1, Lar, D19A, CG7386, TAF1B, Invadolysin, Hrb87F, B52, kuz, B4, tara, AIF, mthl10, Mms19, Kat60, Usp47, Snp, Rtf1, DnaJ-1, akirin, Sh3beta, Eip78C
